# Neutrophil:Brain

Organism: Homo sapiens
Source: Enrichr library CellMarker Augmented 2021
Set type: marker genes of a cell type
Resource: http://biocc.hrbmu.edu.cn/CellMarker/

Genes (99):
- ADGRG3 (adhesion G protein-coupled receptor G3)
- AIF1 (allograft inflammatory factor 1)
- APOBR (apolipoprotein B receptor)
- ARHGAP9 (Rho GTPase activating protein 9)
- AZU1 (azurocidin 1)
- BIN2 (bridging integrator 2)
- BPI (bactericidal permeability increasing protein)
- BTK (Bruton tyrosine kinase)
- C11orf21 (chromosome 11 open reading frame 21)
- C19orf38 (chromosome 19 open reading frame 38)
- C1orf162 (chromosome 1 open reading frame 162)
- CD244 (CD244 molecule)
- CD300A (CD300a molecule)
- CD300C (CD300c molecule)
- CD300LB (CD300 molecule like family member b)
- CD300LF (CD300 molecule like family member f)
- CD33 (CD33 molecule)
- CEACAM4 (CEA cell adhesion molecule 4)
- CEBPE (CCAAT enhancer binding protein epsilon)
- CFP (complement factor properdin)
- CLC (Charcot-Leyden crystal galectin)
- CLEC12A (C-type lectin domain family 12 member A)
- CLEC12B (C-type lectin domain family 12 member B)
- CLEC1B (C-type lectin domain family 1 member B)
- CLEC4D (C-type lectin domain family 4 member D)
- CLEC5A (C-type lectin domain containing 5A)
- CSF2RB (colony stimulating factor 2 receptor subunit beta)
- CSF3R (colony stimulating factor 3 receptor)
- CTSG (cathepsin G)
- DEFA1 (defensin alpha 1)
- DEFA1B (defensin alpha 1B)
- DEFA3 (defensin alpha 3)
- DEFA4 (defensin alpha 4)
- DPEP2 (dipeptidase 2)
- ELANE (elastase, neutrophil expressed)
- FCER1G (Fc epsilon receptor Ig)
- FCN1 (ficolin 1)
- FES (FES proto-oncogene, tyrosine kinase)
- FGR (FGR proto-oncogene, Src family tyrosine kinase)
- FLT3 (fms related receptor tyrosine kinase 3)
- FPR2 (formyl peptide receptor 2)
- FUT7 (fucosyltransferase 7)
- GAPT (GRB2 binding adaptor protein, transmembrane)
- GPR141 (G protein-coupled receptor 141)
- HCK (HCK proto-oncogene, Src family tyrosine kinase)
- HK3 (hexokinase 3)
- ITGAM (integrin subunit alpha M)
- LAIR1 (leukocyte associated immunoglobulin like receptor 1)
- LAT2 (linker for activation of T cells family member 2)
- LILRA1 (leukocyte immunoglobulin like receptor A1)
- LILRA2 (leukocyte immunoglobulin like receptor A2)
- LILRB2 (leukocyte immunoglobulin like receptor B2)
- LRRC25 (leucine rich repeat containing 25)
- LST1 (leukocyte specific transcript 1)
- LY86 (lymphocyte antigen 86)
- LYL1 (LYL1 basic helix-loop-helix family member)
- LYZ (lysozyme)
- MCEMP1 (mast cell expressed membrane protein 1)
- MNDA (myeloid cell nuclear differentiation antigen)
- MPO (myeloperoxidase)
- MS4A3 (membrane spanning 4-domains A3)
- MYO1F (myosin IF)
- NCF1B (neutrophil cytosolic factor 1B (pseudogene))
- NCF1C (neutrophil cytosolic factor 1C (pseudogene))
- NCF4 (neutrophil cytosolic factor 4)
- NFAM1 (NFAT activating protein with ITAM motif 1)
- NFE2 (nuclear factor, erythroid 2)
- NLRP3 (NLR family pyrin domain containing 3)
- NME8 (NME/NM23 family member 8)
- OSCAR (osteoclast associated Ig-like receptor)
- P2RX1 (purinergic receptor P2X 1)
- PADI4 (peptidyl arginine deiminase 4)
- PARVG (parvin gamma)
- PIK3R6 (phosphoinositide-3-kinase regulatory subunit 6)
- PLEK (pleckstrin)
- PRAM1 (PML-RARA regulated adaptor molecule 1)
- PROK2 (prokineticin 2)
- PRSS57 (serine protease 57)
- PRTN3 (proteinase 3)
- RAB44 (RAB44, member RAS oncogene family)
- RASGRP4 (RAS guanyl releasing protein 4)
- RETN (resistin)
- RGS18 (regulator of G protein signaling 18)
- RNASE2 (ribonuclease A family member 2)
- RNASE3 (ribonuclease A family member 3)
- S100A12 (S100 calcium binding protein A12)
- SIGLEC14 (sialic acid binding Ig like lectin 14)
- SIGLEC22P (sialic acid binding Ig like lectin 22, pseudogene)
- SIGLEC5 (sialic acid binding Ig like lectin 5)
- SIGLEC7 (sialic acid binding Ig like lectin 7)
- SIGLEC9 (sialic acid binding Ig like lectin 9)
- SIRPB1 (signal regulatory protein beta 1)
- SIRPB2 (signal regulatory protein beta 2)
- SIRPD (signal regulatory protein delta)
- SPI1 (Spi-1 proto-oncogene)
- TLR8 (toll like receptor 8)
- TSPAN32 (tetraspanin 32)
- TYROBP (transmembrane immune signaling adaptor TYROBP)
- WDFY4 (WDFY family member 4)
